regulation of tube size
Rattus norvegicus, Gene Ontology annotations

Ensuring that a tube is of the correct length and diameter. Tube size must be maintained not only during tube formation, but also throughout development and in some physiological processes.

Identifier: GO:0035150
Parent terms: is a regulation of anatomical structure size
Child terms with annotated genes: regulation of tube diameter (220)
Aspect: biological process
Evidence codes: ISO sequence orthology

Genes annotated directly (1):
- Wnt9b (Wnt family member 9B): acts upstream of or within, ISO

Further genes annotated to more specific terms (220):
AABR07006724.1 Abcc1 Abcc9 Abl1 Ace Acta2 Adcy6 Adcyap1 Add3 Adm Adora1 Adora2a Adora2b Adra1a Adra1b Adra1d Adra2a Adra2b Adra2c Adrb1 Adrb2 Adrb3 Agt Agtr1a Agtr1b
Agtr2 Ahr Akt1 Alb Alox5 Apoe Arhgap42 Asic2 Atg5 Atp1a2 Atp2b1 Avp Avpr1a Avpr1b Avpr2 Bbs2 Bdkrb2 Bmpr2 C3 Cacna1c Cacna1g Calca Calhm5 Casr Cav1
Cbs Cd38 Cftr Chga Chrm3 Comp Cps1 Crp Cx3cl1 Cysltr1 Dbh Dock4 Dock5 Drd1 Drd5 Dusp5 Ece1 Edn1 Edn2 Edn3 Ednra Ednrb Egfr Esr2 Ext1
Ext2 F2r F2rl1 Faah Fam3a Fbn1 Fga Fgb Fgg Foxc1 Foxc2 G6pd Gch1 Gclc Gclm Gja1 Gja5 Gper1 Gpx1 Grip2 Grk2 Gucy1a1 Hif1a Hmgcr Hrh1
Hrh2 Hspa1a Hspa1b Htr1a Htr1b Htr1d Htr2a Htr2b Htr2c Htr7 Icam1 Ins2 Irag1 Itga1 Itga4 Itga9 Itgb1 Itgb1bp1 Kat2b Kcna5 Kcnj8 Kcnma1 Kcnmb1 Kdr Klf2
Klk1c9 Kng1 Lep Manf Map2k1 Mas1 Mgll Mir138-1 Mir138-2 Mir153 Mir21 Mir29a Mir29b-3 Mir29b1 Mir29b2 Mkks Mmp2 Mrgprd mt-Co1 mt-Co2 Mtnr1b Myl9 Mylk Nos1 Nos3
Npr3 Npy1r Olr1 Oxgr1 Oxtr P2rx1 P2rx4 P2ry1 P2ry2 Pde5a Pecam1 Per2 Pla2g6 Plekha7 Plod3 Ppard Prkcq Prkg1 Ptgdr Ptgdrl1 Ptger2 Ptger3 Ptgir Ptgis Ptgs1
Ptgs2 Ptk2 Ptpn11 Ptprm Rap1gds1 Rbfox2 Rgs2 Rhoa Rock1 Rock2 S100a1 Scarb1 Scnn1b Scpep1 Serpinf2 Shc1 Sirt1 Slc6a4 Slc8a1 Smpd3 Smtnl1 Snta1 Sod1 Sod2 Sod3
Src Stub1 Svep1 Tacr1 Tbxa2r Tbxas1 Tnf Trpa1 Trpc1 Trpm4 Trpv1 Trpv4 Ucn Uts2 Uts2b Uts2r Vegfa Vstm4 Wdr35 Zdhhc21
